regulation of collagen fibril organization
Rattus norvegicus, Gene Ontology annotations

Any process that modulates the frequency, rate or extent of collagen fibril organization.

Identifier: GO:1904026
Synonyms: regulation of collagen fibril organisation; regulation of fibrillar collagen organization
Parent terms: is a regulation of extracellular matrix organization
Regulates: regulates collagen fibril organization
Child terms with annotated genes: negative regulation of collagen fibril organization (2); positive regulation of collagen fibril organization (4)
Aspect: biological process
Evidence codes: IEA electronic annotation; ISO sequence orthology; ISS sequence or structural similarity

Genes annotated directly (3):
- Aebp1 (AE binding protein 1): involved in, ISS; IEA; ISO
- Col6a1 (collagen type VI alpha 1 chain): acts upstream of or within, ISO
- Efemp2 (EGF-like fibulin extracellular matrix protein 2): involved in, ISO

Further genes annotated to more specific terms (5):
Tnxb, Colgalt1, Emilin1, Rb1, Chadl
